MGI Mammalian Phenotype 2017
Organism: Mus musculus
Source: Enrichr
Each entry lists genes associated with a phenotype.

MP:0011285 increased circulating erythropoietin level: Edn2, Kcne2, Epas1, THUMPD3-AS1, Prkab1, Ank1
MP:0011304 kidney papillary atrophy: Ace, Slc12a1, Fstl1, Crim1, REN, Agt, Aqp2
MP:0011305 dilated kidney calyx: Scarb2, Bmp4, Ace, Adamts1, Aqp2
MP:0011308 kidney corticomedullary cysts: Wwtr1, Invs, Gpc3, Sdccag8
MP:0011309 abnormal kidney arterial blood vessel morphology: Ace, Foxc1, Nphs2, Slc2a10, Fam20a, Vegfa
MP:0011312 abnormal kidney afferent arteriole morphology: Lcat, REN, Agt
MP:0011316 abnormal kidney interlobular artery morphology: Wt1, Agtr1a, REN, Agt
MP:0011321 abnormal peritubular capillary morphology: Nphs2, Crim1, Vegfa
MP:0011331 abnormal papillary duct morphology: Pkhd1, Umod, Pkd2
MP:0011333 abnormal kidney inner medulla morphology: Akr1b1, Sdc4, Fgf10, Agt
MP:0011338 abnormal mesangial matrix morphology: Smad3, Col18a1, Clu, Mir192
MP:0011349 abnormal renal glomerulus basement membrane thickness: Smad3, Col4a3, Ager
MP:0011359 decreased glomerular capillary number: Pdgfrb, Foxc2, Pkhd1, Rrm2b, Gdnf, Fbln1, Vegfa
MP:0011360 kidney cortex hypoplasia: Kl, Mmp14, Pax2
MP:0011363 renal glomerulus atrophy: Wwtr1, G6pc1, Sall1, Mxi1, REN, Uox, Glis2
MP:0011364 abnormal metanephros morphology: Gdf11, Fras1, Foxc1, Ctnnbip1, Rdh10, Plxnb1, Fgfrl1, Pbx1
MP:0011365 small metanephros: Dlg1, Wnt4, Lgr4
MP:0011366 absent metanephros: Wt1, Grem1, Lhx1, Osr1, Lamc1, Six1, Fgfrl1
MP:0011369 increased renal glomerulus apoptosis: Itga1, Bcl2l11, C1qa, Ccni, Fas, Lrrk2
MP:0011372 decreased renal tubule apoptosis: Smad3, Wdr83, Parp1, Sostdc1, Thbs1
MP:0011377 renal glomerulus fibrosis: Mas1, Col4a3, Nos3, Tnfrsf13b, Rrm2b, Clu, REN, Ptgs2
MP:0011385 abnormal testosterone level: Cyp17a1, Nr5a1, Lhcgr, Sgpl1, Tmprss2, Bmyc, Pde8a
MP:0011395 decreased fetal cardiomyocyte proliferation: Fendrr, Ywhae, Gng5, Bmp10, Chd7, Gata4, Sptbn1, Arid2
MP:0011403 pyelonephritis: Ca2, Slc12a1, Htr3a, Aprt
MP:0011413 colorless urine: Vamp8, Aga, Aprt, Aqp2
MP:0011417 abnormal renal transport: Cltrn, Slc14a2, Cyp2j5, Slc6a19, Clcn5, Slc6a18
MP:0011424 decreased urine uric acid level: Scube3, Slc22a6, Slc12a1, Upk2, Umod, Slc22a8, Oit3
MP:0011425 abnormal kidney interstitium morphology: Invs, Galnt3, Col4a4, Lgmn, Agtr1a, Trps1, INS
MP:0011426 abnormal ureter smooth muscle morphology: Bmp4, Dlg1, Pdgfra, Tshz3
MP:0011430 mesangiolysis: Itga1, Wt1, Kirrel1, Nphs2, Nos3, Lep, Apoe, Crim1
MP:0011431 increased urine flow rate: Bbs10, Nlrp6, Umod, Agt
MP:0011432 decreased urine flow rate: Mas1, Umod, Kcnk1
MP:0011435 increased urine magnesium level: Slc12a1, Stk39, Slc4a11, Umod, Slc5a2, Mtss1
MP:0011437 glomerulus hemorrhage: Pdgfrb, Col4a3, Gpr4, Crim1
MP:0011441 decreased kidney cell proliferation: Pdgfrb, Pkhd1, Mmp14, Nos3, Fat4, Pou3f3, Fgfrl1, Gas6
MP:0011442 abnormal renal sodium ion transport: Slc12a3, CYP4A11, Nr3c2
MP:0011447 abnormal renal glucose reabsorption: Slc5a1, Slc5a2, Phex
MP:0011455 absent glomerular endothelium fenestra: Magi2, Foxc2, Crim1
MP:0011457 abnormal metanephric ureteric bud development: Emx2, Bcl2, Lgr4
MP:0011459 increased urine chloride ion level: Cldn7, Cldn4, Tfcp2l1, Wnk4, Slc4a11, Umod, Slc5a2
